IMMUNE SYSTEM
Homo sapiens, Enrichr library TISSUES Experimental 2025

Set type: genes or proteins expressed in a tissue or cell type
Resource: https://tissues.jensenlab.org/Search

Genes (992):
A2ML1, AARD, ABCF1, ABCG8, ABHD16A, ABI3, ACOT11, ACTR2, ADA2, ADAM10, ADAM21, ADAM29, ADAM7, ADAMTS10, ADAMTS20, ADAMTSL5, ADD3, ADGRF4, ADGRL2, ADGRL4, ADIG, AEBP1, AFF1, AGBL1, AHSA1,
AIMP1, AK3, AKAP13, AKIRIN2, AKNA, ALAS2, ALDH9A1, ALKBH6, ALLC, AMZ1, ANKFY1, ANKRD49, ANP32B, ANXA11, ANXA5, AP1G1, AP1M2, AP3D1, APBB3, APMAP, APOA2, APOBR, APOL5, AQP11, AQP3,
AQP9, ARCN1, ARHGAP24, ARHGAP25, ARHGDIB, ARHGEF16, ARHGEF3, ARID1B, ARL15, ARL4C, ARL6IP5, ARPC3, ARPP21, ARV1, ASB10, ASCL4, ASNS, ASTL, ATF6B, ATIC, ATM, ATN1, ATP5F1A, ATP5PD, ATP6V0A4,
ATP6V0E1, ATP6V0E2, ATP6V1A, ATP7B, ATXN3L, B3GALT1, B4GALNT4, BACE2, BARHL1, BASP1, BCAS2, BCL2A1, BCL2L2, BEX3, BHLHA9, BHLHE23, BICDL2, BIN2, BIRC6, BIRC7, BLVRA, BPIFB6, BRD2, BTG2, BTN1A1,
BUB3, C1QL2, C1QTNF2, C4BPB, CABP5, CACNA1E, CACNG5, CALHM3, CALY, CANX, CAP1, CAPN10, CAPRIN1, CAPZA2, CAPZB, CARTPT, CAV2, CAVIN2, CBY1, CCAR1, CCDC167, CCDC172, CCDC198, CCDC3, CCDC42,
CCDC6, CCDC92, CCL3, CCT5, CCT7, CD177, CD1C, CD22, CD2AP, CD52, CD5L, CDC42SE1, CDH20, CDH26, CDHR4, CDK1, CEP250, CES5A, CFAP299, CFAP57, CFAP91, CGREF1, CHP2, CHRDL2, CHRFAM7A,
CIMAP1B, CIMIP2A, CKAP5, CKLF, CKS1B, CKS2, CLDN1, CLDN20, CLEC12A, CMA1, CMYA5, CNTN6, COL25A1, COLEC10, COPA, COPRS, COPS3, CORO1C, COTL1, COX4I1, COXFA4L2, CPM, CPSF6, CPXM2, CRLF3,
CRNN, CRYBA2, CSDC2, CT83, CTLA4, CTRB1, CTRB2, CTSE, CTSV, CUL3, CXCL1, CXCL6, CXCR5, CYFIP1, CYFIP2, CYP26C1, CYTH1, CYTH4, DAPL1, DAZAP2, DBNL, DBX1, DCAF4L2, DCC, DCHS2,
DCK, DCTN2, DDB1, DDX39B, DDX3X, DDX50, DEF6, DEFB121, DEFB127, DEK, DEPDC7, DERA, DGKA, DHRS7, DHX16, DHX9, DISP2, DISP3, DKK1, DLX4, DMRTA1, DNAJB1, DNASE1L2, DNMT3B, DOK2,
DPPA2, DQX1, DRAXIN, DRD1, DRD2, DRICH1, DSTN, DUOXA1, DYNLL2, ECH1, ECRG4, EEF2, EFCAB6, EFHD2, EHF, EIF2S1, EIF2S3B, EIF3CL, EIF3F, EIF4A1, EIF4A2, EIF4A3, EIF4G1, EIF5, ELOVL4,
ENO1, ENTPD8, EPC2, EPS15, ERP29, ERP44, ESYT1, ETV4, EVI2A, EVL, EXT1, EYA2, EZR, F13A1, FABP3, FABP4, FAM120AOS, FAM133A, FAM163A, FAM186A, FAM20A, FAM53A, FANCA, FAT2, FAXC,
FBL, FBXL5, FCAMR, FEN1, FFAR3, FGF18, FGF5, FGF9, FGFBP1, FKBP3, FLG2, FLNA, FLOT1, FMO1, FNBP1, FNDC11, FNIP1, FOS, FOXD3, FRMD4A, FRMPD2, FSIP1, FST, FSTL4, FUBP1,
FUS, FXYD5, FYRD1, G3BP1, G3BP2, GALNT8, GALNT9, GAPDHS, GAPT, GAR1, GARS1, GATA4, GCC2, GDI2, GGT6, GHSR, GIMAP1, GJC3, GLI2, GLIS1, GLYATL2, GLYR1, GMNC, GMPS, GNAI2,
GOLGA2, GOT1L1, GOT2, GPR137, GPR139, GPR3, GPR31, GPR45, GPR52, GPR65, GPR84, GPRIN1, GRHL2, GRIA1, GRK3, GRK7, GRM8, GSC2, GSDMC, GTPBP4, GUCA1B, GZMB, H1-1, H1-2, H1-6,
H2AC12, H4C7, HACD1, HADH, HARS1, HCLS1, HCRT, HDGFL2, HIF1A, HLA-A, HLA-B, HLA-C, HLA-E, HMGB1, HNF4G, HNRNPA1L2, HNRNPA2B1, HNRNPA3, HNRNPAB, HNRNPD, HNRNPH2, HNRNPK, HNRNPLL, HNRNPU, HOXB6,
HOXB9, HS6ST1, HSP90AA1, HSP90AB1, HSP90B1, HSPA1A, HSPA1B, HSPA9, HTATSF1, HTR1D, HTR1E, HYAL2, IARS1, ICA1L, IDH2, IER3, IER5, IFI16, IFNB1, IFNGR2, IGSF11, IL10RA, IL12RB1, IL16, IL2RA,
IL31, IL36A, IL36RN, IL7R, ILDR2, ILF2, ILF3, IMPDH2, INHBB, INPP5D, IRAG2, IRX1, IRX6, ITGA8, ITGAM, ITGB2, ITGB3, ITM2C, IVL, IZUMO2, IZUMO3, JAK1, JDP2, JKAMP, JPH3,
KANK4, KARS1, KASH5, KCNG3, KCNJ12, KCNJ6, KCNQ3, KDM1A, KDM2A, KHDC3L, KHSRP, KIFC1, KLF10, KLF17, KLHDC9, KLHL31, KLHL9, KLRB1, KLRG2, KPNB1, KPRP, KRI1, KRT12, KRT13, KRT19,
KRT2, KRT26, KRT27, KRT28, KRT3, KRT36, KRT37, KRT6A, KRT6B, KRT6C, KRT74, KRT75, KRT77, KRT84, KRTAP8-1, KTN1, LAP3, LBR, LCP2, LDHC, LEMD1, LENEP, LGI1, LGI3, LHX1,
LHX6, LIFR, LILRA5, LIMS4, LIN28A, LKAAEAR1, LMNA, LMNB1, LNP1, LOXHD1, LPO, LPXN, LRRC26, LRRC32, LRRC72, LRRC73, LRRC74B, LSP1, LTA4H, LTB, LY96, MAB21L3, MAGEA11, MAJIN, MAN2B1,
MANF, MARCHF10, MC4R, MCCD1, MCF2, MCHR1, MCIDAS, MCM3, MCM5, MDFIC, MDH1B, MDH2, MDM2, MEIG1, METTL23, MEX3C, MFSD6L, MGAT4D, MICAL3, MIDEAS, MKRN1, MKX, MMD, MMP10, MMP21,
MN1, MNDA, MOAP1, MRAP, MRC1, MRFAP1L1, MRGPRD, MSLN, MSX2, MTA2, MTCH2, MTSS1, MTUS2, MUC6, MX1, MX2, MYCT1, MYLIP, MYO15A, MYOG, NAE1, NAGK, NAP1L1, NCF4, NCR3,
NDN, NDUFA10, NDUFA9, NDUFB10, NDUFS1, NDUFV1, NELFCD, NELFE, NEUROG2, NFKB1, NFKBID, NFKBIZ, NHSL3, NIT2, NLRP11, NME2, NMNAT2, NOBOX, NODAL, NOLC1, NONO, NOP58, NPM1, NPS, NR2C1,
NR6A1, NRDC, NRG1, NRIP3, NSD1, NUCB1, NUDC, NUP107, NUP160, NUS1, NXNL2, NXPE3, NXPH1, OLA1, OLR1, OR10Q1, OR10S1, OR10X1, OR1Q1, OR2D3, OR2K2, OR4N4, OR51A7, OR51T1, OR6F1,
OR6K3, OR6P1, OR8K1, ORM1, OSTF1, OTOP1, OTP, OTUD6A, OVOL3, OXCT1, OXSR1, P4HA1, P4HB, PACSIN2, PAGE1, PAICS, PALM2AKAP2, PAQR5, PARP15, PARP4, PCDH17, PCDHB12, PCDHB5, PCDHB8, PCLAF,
PCSK4, PCSK7, PDCD1, PDCD10, PDE11A, PDE3B, PDS5B, PDZD11, PDZRN4, PEBP4, PHLDA2, PIM2, PITPNB, PITX1, PIWIL3, PKLR, PKM, PLA2G4E, PLA2G6, PLA2G7, PLAAT4, PLAAT5, PLCG2, PLEKHA2, PLEKHO1,
PLIN3, PLK2, PLSCR4, PLSCR5, PLXNA3, PMP22, PNMA1, PNN, PNRC2, POLR2B, POMP, POPDC3, POTEB, POTEM, POU2AF1, PPEF2, PPIAL4A, PPIAL4G, PPIB, PPM1G, PPP1R14D, PRCP, PRDX1, PRKACG, PRMT5,
PROM2, PRPF19, PRPF40A, PRR15L, PRSS8, PSMA3, PSMB2, PSMB5, PSMC5, PSMD4, PSME2, PSPN, PTPN12, PTPN2, PTPN3, PTPN5, PTPN6, PTPRC, PTPRJ, PTX3, PXT1, PYGL, RACGAP1, RAD21, RAET1E,
RAN, RAP1GAP, RAPGEF5, RASGRP1, RASL11A, RBM17, RBM5, RBMXL2, RBP5, REG4, RESP18, RFC4, RFPL4A, RFPL4AL1, RFTN1, RGPD2, RGPD5, RGS2, RHBG, RHCG, RHOC, RIC1, RIMKLA, RIMKLB, RIPOR2,
RLN3, RNASE4, RNASE9, RNF182, RNF20, RNF213, RNF43, ROBO4, RORC, RPL10A, RPL19, RPL36A, RPL5, RPL6, RPS12, RPS13, RPS18, RPS19, RPS2, RPS3, RPS3A, RPS5, RPS6KA2, RPS6KA6, RPS7,
RPS8, RPSA, RRH, RSF1, RSPH14, RTL4, RTP2, RTP3, RTP5, RUNDC3A, S100A5, S100A7, S100A8, SAFB, SALL1, SAMD14, SARNP, SARS1, SAXO5, SCAND1, SCAND3, SCGB2B2, SCTR, SCUBE3, SDC2,
SDHAF2, SDR16C5, SEC14L2, SEMA5B, SEPTIN12, SEPTIN7, SEPTIN9, SERBP1, SERF1A, SERPINA5, SERPINA9, SERTAD2, SF3A1, SF3A2, SF3B1, SF3B2, SF3B3, SH2B3, SHH, SHISA6, SIGLECL1, SINHCAF, SIX2, SKAP2, SLAMF7,
SLC17A3, SLC1A7, SLC22A24, SLC22A3, SLC30A2, SLC31A2, SLC35F4, SLC4A9, SLC51B, SLC6A14, SLC6A7, SLC71A1, SLC7A7, SLC9A4, SLFN5, SLITRK4, SMARCD2, SMARCE1, SMCHD1, SMIM15, SNAP23, SNAPC3, SNRNP40, SNX31, SORCS1,
SOX2, SP140L, SPATA12, SPECC1, SPINK5, SPINK6, SPMIP9, SPRR1B, SPX, SQOR, SRPRB, SRRM2, SRRM3, SRRM4, SRSF1, SRSF2, SSMEM1, SSRP1, STAC, STAC2, STAT1, STAT6, STK26, STRA8, STRC,
SUCLG1, SUN2, SYK, SYNCRIP, SYNPO2L, SYPL2, SYT5, SYT6, TAAR1, TACSTD2, TAF15, TAGLN, TAGLN2, TAGLN3, TALDO1, TAS1R1, TCEAL8, TCN2, TENT4A, TERB2, TEX14, TEX19, TEX22, TFAP2A, TFAP2C,
TFDP1, TFF3, TGM5, THRAP3, THSD7B, TIFA, TKT, TLL2, TLX1, TLX3, TM4SF18, TMBIM4, TMED9, TMEFF2, TMEM119, TMEM129, TMEM132C, TMEM145, TMEM14B, TMEM156, TMEM167A, TMEM176A, TMEM178A, TMEM215, TMEM233,
TMEM252, TMEM40, TMEM74, TMIGD1, TMPRSS11B, TMPRSS13, TMPRSS3, TNFRSF1A, TNFRSF25, TNFSF18, TNPO1, TOB1, TP53INP1, TPM2, TPO, TPSAB1, TRABD2A, TRAF3IP3, TRIM25, TRIM49C, TRIM67, TRIML2, TRPM1, TRPM7, TSC22D3,
TSG101, TSNAXIP1, TSPAN32, TTBK1, TUBA3D, TUFM, TULP2, TXNRD3, TYMS, UBA2, UBALD2, UBD, UBE2I, UCN, UCN3, UCP2, UGCG, UGGT1, UGP2, UHMK1, ULBP3, USH1G, USH2A, USO1, USP17L10,
USP17L15, USP17L18, USP17L2, USP17L20, USP17L21, USP47, USP9X, VASP, VCP, VIM, VOPP1, VPS26A, VSTM1, VWA2, WARS1, WBP1L, WBP2NL, WDR82, WDR86, WEE2, WNT3A, WNT7B, WWP1, XK, XKR3,
XRCC6, YPEL3, ZC3H4, ZCCHC13, ZCWPW2, ZFC3H1, ZFP36, ZMAT1, ZMYND10, ZNF101, ZNF280A, ZNF32, ZNF358, ZNF474, ZNF497, ZNF532, ZNF775
